Relations of Homo sapiens ZNF449 in curated interaction databases, through Pathway Commons

ZNF449 interacts with ABCG1 (BioGRID) [PMID 26296893]; APP (BioGRID) [PMID 21244100]; CRTC2 (BioGRID) [PMID 27362806]; CRTC3 (BioGRID) [PMID 27362806]; EP300 (BioGRID) [PMID 10464260]; HNRNPL (BioGRID) [PMID 28611215]; MAGOHB (IntAct/BioGRID) [PMID 32296183]; MORF4L1 (IntAct/BioGRID) [PMID 32296183]; PIAS3 (BioGRID) [PMID 9388184]; PIN1 (IntAct/BioGRID) [PMID 32296183]; PTP4A2 (BioGRID) [PMID 36300783]; SCAND1 (IntAct/BioGRID) [PMID 25416956, 32296183]; SCRIB (BioGRID) [PMID 33961781]; ZNF354C (BioGRID) [PMID 33961781]; ZSCAN20 (IntAct/BioGRID) [PMID 26186194, 28514442, 33961781]; ZSCAN22 (IntAct/BioGRID) [PMID 32296183].